# TG(20:1(11Z)/20:3(5Z,8Z,11Z)/22:6(4Z,7Z,10Z,13Z,16Z,19Z))

Organism: Homo sapiens
Source: Harmonizome dataset HMDB Metabolites of Enzymes
Set type: metabolite
Association: protein-metabolite associations by manual literature curation
Measurement: association by literature curation

Genes (34):
- APOA1 (apolipoprotein A1)
- APOE (apolipoprotein E)
- PLB1 (phospholipase B1)
- PNLIPRP1 (pancreatic lipase related protein 1)
- CETP (cholesteryl ester transfer protein)
- P4HB (prolyl 4-hydroxylase subunit beta)
- CPT1A (carnitine palmitoyltransferase 1A)
- LIPA (lipase A, lysosomal acid type)
- APOA4 (apolipoprotein A4)
- MOGAT2 (monoacylglycerol O-acyltransferase 2)
- MTTP (microsomal triglyceride transfer protein)
- SLC27A1 (solute carrier family 27 member 1)
- LIPG (lipase G, endothelial type)
- PNPLA3 (patatin like domain 3, 1-acylglycerol-3-phosphate O-acyltransferase)
- CES1 (carboxylesterase 1)
- APOC3 (apolipoprotein C3)
- DGAT1 (diacylglycerol O-acyltransferase 1)
- PNLIP (pancreatic lipase)
- PNLIPRP2 (pancreatic lipase related protein 2 (gene/pseudogene))
- LIPC (lipase C, hepatic type)
- APOA5 (apolipoprotein A5)
- MGLL (monoglyceride lipase)
- DGAT2 (diacylglycerol O-acyltransferase 2)
- MOGAT3 (monoacylglycerol O-acyltransferase 3)
- LPL (lipoprotein lipase)
- CPT2 (carnitine palmitoyltransferase 2)
- APOB (apolipoprotein B)
- CD36 (CD36 molecule (CD36 blood group))
- MOGAT1 (monoacylglycerol O-acyltransferase 1)
- PNPLA4 (patatin like domain 4, phospholipase and triacylglycerol lipase)
- LIPE (lipase E, hormone sensitive type)
- LIPF (lipase F, gastric type)
- CPT1B (carnitine palmitoyltransferase 1B)
- CEL (carboxyl ester lipase)

Link: http://www.hmdb.ca/metabolites/HMDB50545
